Relations of Homo sapiens FGFR1 in MSigDB transcription factor motif sets, through Pathway Commons

FGFR1 has its expression controlled by KAT2B; MAZ; MYOD1; PAX4; POU2F1; RUNX1; RUNX2; SOX9; SP1.